# Hyperkeratosis, CTCAE

Organism: Homo sapiens
Source: DisGeNET, all sources
Class: Finding

Score 0.1 to 0.3 (87):
- ADAM10 (ADAM metallopeptidase domain 10)
- AKT1 (AKT serine/threonine kinase 1)
- ALDH3A2 (aldehyde dehydrogenase 3 family member A2)
- ALOX12B (arachidonate 12-lipoxygenase, 12R type)
- STS (steroid sulfatase)
- ATP2A2 (ATPase sarcoplasmic/endoplasmic reticulum Ca2+ transporting 2)
- BRAF (B-Raf proto-oncogene, serine/threonine kinase)
- CD28 (CD28 molecule)
- CDH3 (cadherin 3)
- AP1S1 (adaptor related protein complex 1 subunit sigma 1)
- COL7A1 (collagen type VII alpha 1 chain)
- CTLA4 (cytotoxic T-lymphocyte associated protein 4)
- DDB2 (damage specific DNA binding protein 2)
- ECM1 (extracellular matrix protein 1)
- ERCC2 (ERCC excision repair 2, TFIIH core complex helicase subunit)
- ERCC3 (ERCC excision repair 3, TFIIH core complex helicase subunit)
- ERCC4 (ERCC excision repair 4, endonuclease catalytic subunit)
- ERCC5 (ERCC excision repair 5, endonuclease)
- FLT4 (fms related receptor tyrosine kinase 4)
- GBA1 (glucosylceramidase beta 1)
- GJB2 (gap junction protein beta 2)
- GLA (galactosidase alpha)
- GLS (glutaminase)
- HRAS (HRas proto-oncogene, GTPase)
- IL1RN (interleukin 1 receptor antagonist)
- INSR (insulin receptor)
- LMNA (lamin A/C)
- LORICRIN (loricrin cornified envelope precursor protein)
- KITLG (KIT ligand)
- MVK (mevalonate kinase)
- NAGA (alpha-N-acetylgalactosaminidase)
- NEU1 (neuraminidase 1)
- NRAS (NRAS proto-oncogene, GTPase)
- PDGFRB (platelet derived growth factor receptor beta)
- ENPP1 (ectonucleotide pyrophosphatase/phosphodiesterase 1)
- SERPINB8 (serpin family B member 8)
- POLA1 (DNA polymerase alpha 1, catalytic subunit)
- RIT1 (Ras like without CAAX 1)
- ST14 (ST14 transmembrane serine protease matriptase)
- ELOVL4 (ELOVL fatty acid elongase 4)
- SULT2B1 (sulfotransferase family 2B member 1)
- TGM1 (transglutaminase 1)
- TNFRSF1B (TNF receptor superfamily member 1B)
- TYR (tyrosinase)
- VEGFC (vascular endothelial growth factor C)
- WRN (WRN RecQ like helicase)
- XPA (XPA, DNA damage recognition and repair factor)
- XPC (XPC complex subunit, DNA damage recognition and repair factor)
- IKBKG (inhibitor of nuclear factor kappa B kinase regulatory subunit gamma)
- TP63 (tumor protein p63)
- PIGL (phosphatidylinositol glycan anchor biosynthesis class L)
- MPDU1 (mannose-P-dolichol utilization defect 1)
- HDAC6 (histone deacetylase 6)
- PMVK (phosphomevalonate kinase)
- TRAF3IP2 (TRAF3 interacting protein 2)
- NLRP1 (NLR family pyrin domain containing 1)
- EXPH5 (exophilin 5)
- RIGI (RNA sensor RIG-I)
- IL17RA (interleukin 17 receptor A)
- ATL3 (atlastin GTPase 3)
- ABCA12 (ATP binding cassette subfamily A member 12)
- ATP2C1 (ATPase secretory pathway Ca2+ transporting 1)
- NSDHL (NAD(P) dependent 3-beta-hydroxysteroid dehydrogenase NSDHL)
- MBTPS2 (membrane bound transcription factor peptidase, site 2)
- ERMARD (ER membrane associated RNA degradation)
- SMARCAD1 (SNF2 related chromatin remodeling ATPase with DExD box 1)
- GJC2 (gap junction protein gamma 2)
- COG6 (component of oligomeric golgi complex 6)
- DIP2B (DIP2 acetate--CoA ligase B (putative))
- ALOXE3 (arachidonate epidermal lipoxygenase 3)
- ELMO2 (engulfment and cell motility 2)
- CLEC7A (C-type lectin domain containing 7A)
- CARD14 (caspase recruitment domain family member 14)
- SRD5A3 (steroid 5 alpha-reductase 3)
- ZNF750 (zinc finger protein 750)
- GRHL2 (grainyhead like transcription factor 2)
- IL17RC (interleukin 17 receptor C)
- IL17F (interleukin 17F)
- SDR9C7 (short chain dehydrogenase/reductase family 9C member 7)
- CYP4F22 (cytochrome P450 family 4 subfamily F member 22)
- KDF1 (keratinocyte differentiation factor 1)
- DNAJC21 (DnaJ heat shock protein family (Hsp40) member C21)
- TRPV3 (transient receptor potential cation channel subfamily V member 3)
- TMPRSS6 (transmembrane serine protease 6)
- NIPAL4 (NIPA like domain containing 4)
- LIPN (lipase family member N)
- RNU4ATAC (RNA, U4atac small nuclear)

UMLS: C4553962
